Organism: Mus musculus
Source: Gene Ontology annotations
Aspect: biological process
Evidence codes: IMP mutant phenotype

Genes annotated directly (2):
- Cacna1a (calcium channel, voltage-dependent, P/Q type, alpha 1A subunit): acts upstream of or within, IMP (regulates acetylcholine secretion, neurotransmission) PMID:10686170; IMP (regulates acetylcholine secretion, neurotransmission) PMID:12624181
- Chrna3 (cholinergic receptor, nicotinic, alpha polypeptide 3): acts upstream of or within, IMP (regulates acetylcholine secretion, neurotransmission) PMID:16162937

Further genes annotated to more specific terms (5):
Htr2c Htr6 Slc18a3 Adora2a Tacr2

GO term: regulation of acetylcholine secretion, neurotransmission
Any process that modulates the frequency, rate or extent of the regulated release of acetylcholine.
Identifier: GO:0014056
Parent terms: is a regulation of synaptic transmission, cholinergic; is a regulation of neurotransmitter secretion; is a regulation of amine transport
Regulates: regulates acetylcholine secretion, neurotransmission
Child terms with annotated genes: positive regulation of acetylcholine secretion, neurotransmission (4); negative regulation of acetylcholine secretion, neurotransmission (1)
